Organism: Homo sapiens
Source: Enrichr library Jensen COMPARTMENTS
Set type: proteins located in a subcellular compartment
Resource: http://compartments.jensenlab.org/

Genes (33):
18S 28S BMX CLPP DERL1 EEF2 EIF1 EPHA3 F11R HSP90AA1 HSPA4 HSPD1 LRBA MT-ATP8 MT-TK NT5M PEDS1 PIWIL1 PIWIL4 POLR2A RANBP9 RBX1 SND1 SUMF2 TAF9
TRS-AGA2 UBE2A UBE2D2 UBE2I UBE2L3 UBE2N UBE2V1 UFD1

Gene set: Nucleomorph
